Enfuvirtide-induced Amyloidosis
Homo sapiens, DISEASES (Jensen lab), knowledge channel; confidence from 1 to 5

Identifier: AmyCo:63

Genes annotated directly: confidence 4, AmyCo (4):
APCS, APOA1, APOA4, APOE
